Organism: Homo sapiens
Source: Enrichr library Rummagene transcription factors
Set type: gene sets mined from supplementary tables of open-access papers
Resource: https://rummagene.com/

Genes (15):
ARID2 ASH2L BMI1 COMMD3-BMI1 DICER1 ERBIN GATA4 HMGA2 HOXC8 MAPK9 OAT PAX3 PRSS21 TPM2 ZAP70

Set: PMC3877262-pone.0084261.s004.xlsx-HOXC8-Unnamed 0 HOXC8
Study: PMC3877262
